# normal peptide-N4-(N-acetyl-beta-glucosaminyl)asparagine amidase activity

Organism: Schizosaccharomyces pombe
Source: PomBase single-locus phenotype annotations

A molecular function phenotype in which the observed rate of peptide-N4-(N-acetyl-beta-glucosaminyl)asparagine amidase activity is normal (i.e. indistinguishable from wild type).

Genes whose perturbation gives this phenotype (1):
- ngl1 (peptide N-glycanase): ngl1deltaH1 (partial_amino_acid_deletion, Not assayed or wild type, gel electrophoresis) PMID:18279662

Identifier: FYPO:0000686
Parent terms: is a normal catalytic activity
